interleukin-15 receptor complex
Mus musculus, Gene Ontology annotations

A protein complex that binds interleukin-15 (IL-15) and that consists of, at a minimum, an interleukin, an alpha, beta and gamma chain as well as optional additional kinase subunits. The alpha chain is unique to binds IL-15 while it shares the beta chain with the IL-2 receptor and the cytokine receptor common gamma chain with multiple interleukin receptors.

Identifier: GO:1905543
Synonyms: IL-15 receptor complex; IL-15-receptor complex; IL15 receptor complex; IL15-receptor complex; interleukin-15-receptor complex
Parent terms: is a signaling receptor complex
Aspect: cellular component
Evidence codes: IEA electronic annotation; ISO sequence orthology

Genes annotated directly: part of, IEA; ISO (4):
- Il15 (interleukin 15)
- Il15ra (interleukin 15 receptor, alpha chain)
- Il2rb (interleukin 2 receptor, beta chain)
- Il2rg (interleukin 2 receptor, gamma chain)
